# brain compression

Organism: Homo sapiens
Source: Alliance of Genome Resources disease annotations
Evidence codes: IEP expression pattern

A brain disease that is characterized by pressure on the intracranial tissues by an effusion of blood or cerebrospinal fluid, an abscess, a neoplasm, a depressed fracture of the skull, or edema of the brain.

Associated genes (1):
- CFL1 (cofilin 1): marker, IEP PMID:25708984

Identifier: DOID:11457
Parent terms: is a Brain Injuries; is a Anatomical Pathological Conditions; is a brain disease
